# anterior migratory muscle precursor stream

Organism: Danio rerio
Source: ZFIN single-gene phenotypes, by affected structure or process
Aspect: zebrafish anatomy

Muscle precursor stream that originates from the ventral regions of somites 1-3 and migrates anterior of the pectoral fin bud. Migratory muscle precursor from this stream form the esophageal striated muscle and sternohyoid.

Genes whose perturbation gives this phenotype (1):
- aldh1a2 (aldehyde dehydrogenase 1 family, member A2): (hypoplastic) aldh1a2<i26/i26>; cz3327Tg; oz5Tg ZDB-PUB-190427-4

Identifier: ZFA:0005923
Parent terms: is a migratory muscle precursor stream
